Organism: Gallus gallus
Source: miRDB v6.0
Method: targets predicted by MirTarget, scored from 50 to 100; a score above 80 is most likely real

Predicted targets, score 80 to 90 (77):
- ABRACL (ABRA C-terminal like)
- ACER2 (alkaline ceramidase 2)
- ACTL6A (actin like 6A)
- ADAM10 (ADAM metallopeptidase domain 10)
- AGK (acylglycerol kinase)
- ALS2L (ALS2 C-terminal like)
- ANTXR2 (ANTXR cell adhesion molecule 2)
- ATG5 (autophagy related 5)
- BACH1 (BTB domain and CNC homolog 1)
- BID (BH3 interacting domain death agonist)
- BOD1 (biorientation of chromosomes in cell division 1)
- CAMSAP2 (calmodulin regulated spectrin associated protein family member 2)
- CARD19 (caspase recruitment domain family member 19)
- CCNJL (cyclin J-like)
- CCNT2 (cyclin T2)
- CCSER1 (coiled-coil serine rich protein 1)
- CDCA7L (cell division cycle associated 7 like)
- CDYL2 (chromodomain Y-like 2)
- CLUH (clustered mitochondria homolog)
- CPSF2 (cleavage and polyadenylation specific factor 2)
- CTBP1 (C-terminal binding protein 1)
- CTDSP1 (CTD small phosphatase 1)
- CUL1 (cullin 1)
- DUSP16 (dual specificity phosphatase 16)
- EML4 (EMAP like 4)
- ENPP1 (ectonucleotide pyrophosphatase/phosphodiesterase 1)
- FIGN (fidgetin, microtubule severing factor)
- GAB3 (GRB2 associated binding protein 3)
- GPLD1 (glycosylphosphatidylinositol specific phospholipase D1)
- HEMK1 (HemK methyltransferase family member 1)
- HOXB2 (homeobox B2)
- HTT (huntingtin)
- IMPA2 (inositol monophosphatase 2)
- INSR (insulin receptor)
- IRF4 (interferon regulatory factor 4)
- ITSN2 (intersectin 2)
- LATS2 (large tumor suppressor kinase 2)
- LDB2 (LIM domain binding 2)
- LGR4 (leucine rich repeat containing G protein-coupled receptor 4)
- LOC107051846 (uncharacterized LOC107051846)
- LOC418298 (solute carrier family 25 member 33-like)
- LOC770996 (L-gulonolactone oxidase-like)
- LRFN3 (leucine rich repeat and fibronectin type III domain containing 3)
- LRRC28 (leucine rich repeat containing 28)
- LY86 (lymphocyte antigen 86)
- MAD2L1BP (MAD2L1 binding protein)
- MAN2A1 (mannosidase alpha class 2A member 1)
- MEOX2 (mesenchyme homeobox 2)
- METTL10 (methyltransferase like 10)
- NAALADL2 (N-acetylated alpha-linked acidic dipeptidase like 2)
- NEDD1 (NEDD1 gamma-tubulin ring complex targeting factor)
- NPR3 (natriuretic peptide receptor 3)
- NRN1 (neuritin 1)
- NRP1 (neuropilin 1)
- P2RY8 (purinergic receptor P2Y8)
- PLPPR5 (phospholipid phosphatase related 5)
- PLS3 (plastin 3)
- PRDM1 (PR/SET domain 1)
- PRRC1 (proline rich coiled-coil 1)
- RASSF5 (Ras association domain family member 5)
- RTN4RL1 (reticulon 4 receptor like 1)
- SEMA4D (semaphorin 4D)
- SLC16A3 (solute carrier family 16 member 3)
- SLC35F5 (solute carrier family 35 member F5)
- SLC6A15 (solute carrier family 6 member 15)
- SLC7A6OS (solute carrier family 7 member 6 opposite strand)
- SLC9A6 (solute carrier family 9 member A6)
- SUV39H2 (suppressor of variegation 3-9 homolog 2)
- TMEM121 (transmembrane protein 121)
- TRPM5 (transient receptor potential cation channel, subfamily M, member 5)
- TTPA (alpha tocopherol transfer protein)
- UBFD1 (ubiquitin family domain containing 1)
- UBN2 (ubinuclein 2)
- UBR3 (ubiquitin protein ligase E3 component n-recognin 3 (putative))
- WASHC4 (WASH complex subunit 4)
- ZFYVE1 (zinc finger FYVE-type containing 1)
- ZSWIM6 (zinc finger SWIM-type containing 6)

Predicted targets, score 90 to 100 (48):
CHFR, PITPNC1, FBN1, ONECUT2, FYCO1, PREX2, RANBP3L, RNF4, GLT8D1, COL21A1, CDCP1, SEC22A, NR6A1, ZSWIM5, NCOA3, SOX12, DPF3, PTPN1, TRMT6, TXLNG, H6PD, CCDC50, ZFHX3, FANCC, GNA13,
H2AZ1, CEP97, ZDHHC15, PXDN, SACK1B, IGDCC3, ARRDC3, TMEM41B, DCP2, TMEM263, GCNT1, ZFHX4, PAPD5, GMNN, USP33, NATD1, UNC80, GLCCI1, IRX2, VPS4B, HOMER1, ANKRD40, MMEL1

Transcript models since retired from RefSeq, score 80 or more (46):
- XM_015292547
- XM_420237
- XM_015286924
- XM_015298224
- XM_015290354
- XM_426211
- XM_015278480
- XM_419777
- XM_015276148
- XM_015276143
- XM_015276141
- XM_015284339
- XM_015278483
- XM_015276149
- XM_015291525
- XM_015276140
- XM_015286681
- XM_015296375
- XM_015297292
- XM_015288813
- XM_015276145
- XM_015278482
- XM_015283435
- XM_015284690
- XM_015276144
- XM_015288854
- XM_015278444
- XM_015278479
- XM_015284338
- XM_015278481
- XM_004936202
- XM_015281244
- XM_015282543
- XM_015276139
- XM_015285895
- XM_004939917
- XM_015284341
- XM_015287054
- XM_015285896
- XM_015290497
- XM_015278478
- XM_004937876
- XM_015286922
- XM_415936
- XM_015279199
- XM_015291402

microRNA: gga-miR-6673-3p
